Organism: Saccharomyces cerevisiae S288C
Source: Gene Ontology annotations
Aspect: biological process
Evidence codes: IBA biological aspect of ancestor; IDA direct assay; IEA electronic annotation; RCA reviewed computational analysis

Genes annotated directly (4):
- SHM2: involved in, IEA; IBA; RCA
- SHM1: involved in, IEA; IBA; RCA
- AGX1 (alanine--glyoxylate transaminase): involved in, IDA PMID:16226833; IBA; IEA; RCA
- GLY1 (threonine aldolase GLY1): involved in, IDA PMID:3086094; IBA; IEA; RCA

GO term: glycine biosynthetic process
The chemical reactions and pathways resulting in the formation of glycine, aminoethanoic acid.
Identifier: GO:0006545
Synonyms: glycine anabolism; glycine biosynthesis; glycine formation; glycine synthesis
Parent terms: is a glycine metabolic process; is a serine family amino acid biosynthetic process; is a proteinogenic amino acid biosynthetic process
